# antigen processing and presentation of exogenous peptide antigen via MHC class Ib

Organism: Mus musculus
Source: miEAA, miRPathDB GO Biological process mature

microRNAs (6):
mmu-miR-509-5p mmu-miR-152-3p mmu-miR-1960 mmu-miR-378a-3p mmu-miR-148b-3p mmu-miR-148a-3p
